CAMK1A
Homo sapiens, Harmonizome dataset Kinase Library Serine Threonine Kinome Atlas

calcium/calmodulin-dependent protein kinase I. Calcium/calmodulin-dependent protein kinase I is expressed in many tissues and is a component of a calmodulin-dependent protein kinase cascade. Calcium/calmodulin directly activates calcium/calmodulin-dependent protein kinase I by binding to the enzyme and indirectly promotes the phosphorylation and synergistic activation of the enzyme by calcium/calmodulin-dependent protein kinase I kinase. [provided by RefSeq, Jul 2008] (NCBI Entrez Gene Database, 8536)

Set type: kinase
Association: substrate-kinase associations from high-thorughput phosphoproteomics data
Measurement: protein phosphorylation by PSPA

Genes (100):
- NET1 (neuroepithelial cell transforming 1)
- GANAB (glucosidase II alpha subunit)
- ATF1 (activating transcription factor 1)
- SENP2 (SUMO specific peptidase 2)
- TRA2A (transformer 2 alpha homolog)
- PPP1R8 (protein phosphatase 1 regulatory subunit 8)
- TRPV1 (transient receptor potential cation channel subfamily V member 1)
- PDE3B (phosphodiesterase 3B)
- ARHGEF17 (Rho guanine nucleotide exchange factor 17)
- SCAF1 (SR-related CTD associated factor 1)
- MACF1 (microtubule actin crosslinking factor 1)
- USP13 (ubiquitin specific peptidase 13)
- SAXO6 (stabilizer of axonemal microtubules 6)
- PLK1 (polo like kinase 1)
- PRDM2 (PR/SET domain 2)
- CREB1 (cAMP responsive element binding protein 1)
- RASSF1 (Ras association domain family member 1)
- ZFP36L2 (ZFP36 like 2 zinc finger CCCH-type)
- DDX20 (DEAD-box helicase 20)
- SPEG (striated muscle enriched protein kinase)
- UBE2O (ubiquitin conjugating enzyme E2 O)
- LEMD2 (LEM domain nuclear envelope protein 2)
- CDKN1B (cyclin dependent kinase inhibitor 1B)
- TASOR (transcription activation suppressor)
- NCOR1 (nuclear receptor corepressor 1)
- RIPOR2 (RHO family interacting cell polarization regulator 2)
- MEX3C (mex-3 RNA binding family member C)
- DEPDC5 (DEP domain containing 5, GATOR1 subcomplex subunit)
- EXOC3L4 (exocyst complex component 3 like 4)
- DLC1 (DLC1 Rho GTPase activating protein)
- TAF15 (TATA-box binding protein associated factor 15)
- PELI1 (pellino E3 ubiquitin protein ligase 1)
- APOBEC3G (apolipoprotein B mRNA editing enzyme catalytic subunit 3G)
- APOBEC3B (apolipoprotein B mRNA editing enzyme catalytic subunit 3B)
- PTPDC1 (protein tyrosine phosphatase domain containing 1)
- CTDSPL2 (CTD small phosphatase like 2)
- MAPKAP1 (MAPK associated protein 1)
- MICAL3 (microtubule associated monooxygenase, calponin and LIM domain containing 3)
- SRSF2 (serine and arginine rich splicing factor 2)
- MATR3 (matrin 3)
- MYBPC3 (myosin binding protein C3)
- CASP9 (caspase 9)
- RUNDC3A (RUN domain containing 3A)
- SON (SON DNA and RNA binding protein)
- TRIM17 (tripartite motif containing 17)
- EMSY (EMSY transcriptional repressor, BRCA2 interacting)
- TOR4A (torsin family 4 member A)
- MVD (mevalonate diphosphate decarboxylase)
- SOX9 (SRY-box transcription factor 9)
- TNFRSF11A (TNF receptor superfamily member 11a)
- PHACTR4 (phosphatase and actin regulator 4)
- PRKD2 (protein kinase D2)
- PRKD3 (protein kinase D3)
- RARA (retinoic acid receptor alpha)
- SYNE2 (spectrin repeat containing nuclear envelope protein 2)
- MAP3K11 (mitogen-activated protein kinase kinase kinase 11)
- RARG (retinoic acid receptor gamma)
- SYN1 (synapsin I)
- GABRB3 (gamma-aminobutyric acid type A receptor subunit beta3)
- RGS18 (regulator of G protein signaling 18)
- GRIN1 (glutamate ionotropic receptor NMDA type subunit 1)
- PRKD1 (protein kinase D1)
- RIMS3 (regulating synaptic membrane exocytosis 3)
- RIMS2 (regulating synaptic membrane exocytosis 2)
- PHACTR2 (phosphatase and actin regulator 2)
- PDE11A (phosphodiesterase 11A)
- RAPGEF2 (Rap guanine nucleotide exchange factor 2)
- PYGO2 (pygopus family PHD finger 2)
- NUMBL (NUMB like endocytic adaptor protein)
- DST (dystonin)
- CERK (ceramide kinase)
- LYL1 (LYL1 basic helix-loop-helix family member)
- DRD3 (dopamine receptor D3)
- RIMS1 (regulating synaptic membrane exocytosis 1)
- GTSE1 (G2 and S-phase expressed 1)
- SRRM2 (serine/arginine repetitive matrix 2)
- CDC27 (cell division cycle 27)
- CDC26 (cell division cycle 26)
- GPR174 (G protein-coupled receptor 174)
- BOD1L1 (biorientation of chromosomes in cell division 1 like 1)
- MAP4K1 (mitogen-activated protein kinase kinase kinase kinase 1)
- NUMB (NUMB endocytic adaptor protein)
- SUCO (SUN domain containing ossification factor)
- TWIST1 (twist family bHLH transcription factor 1)
- PFKFB3 (6-phosphofructo-2-kinase/fructose-2,6-biphosphatase 3)
- PFKFB2 (6-phosphofructo-2-kinase/fructose-2,6-biphosphatase 2)
- KCNH2 (potassium voltage-gated channel subfamily H member 2)
- NCAPH (non-SMC condensin I complex subunit H)
- NHS (NHS actin remodeling regulator)
- RSBN1 (round spermatid basic protein 1)
- ARHGAP23 (Rho GTPase activating protein 23)
- ARHGAP22 (Rho GTPase activating protein 22)
- ARHGAP27 (Rho GTPase activating protein 27)
- KCNK9 (potassium two pore domain channel subfamily K member 9)
- TFAP2A (transcription factor AP-2 alpha)
- MORC3 (MORC family CW-type zinc finger 3)
- INCENP (inner centromere protein)
- SP100 (SP100 nuclear body protein)
- SF1 (splicing factor 1)
- SSH3 (slingshot protein phosphatase 3)
